glucose transmembrane transport
Homo sapiens, Harmonizome dataset GO Biological Process Annotations 2023

Link: http://amigo.geneontology.org/amigo/term/GO_1904659
Set type: biological process
Association: gene-biological process associations from curated gene annotations
Measurement: association by literature curation

Genes (23):
SLC2A2, SLC2A12, SLC2A8, SORT1, HNF1A, SLC2A5, SLC2A6, SLC2A10, SLC2A14, SLC45A1, SLC2A9, SLC5A2, RAB4B, SLC2A7, SLC2A3, PPARD, SLC5A3, SLC5A1, SLC2A11, SLC2A4, SLC2A1, DHRS7C, PPBP
